Organism: Macaca mulatta
Source: Gene Ontology annotations
Aspect: biological process
Evidence codes: IEA electronic annotation; ISS sequence or structural similarity

Genes annotated directly (4):
- TAOK3 (TAO kinase 3): involved in, IEA
- CCR7 (C-C motif chemokine receptor 7): involved in, IEA
- A0A5F7Z9Q7: involved in, IEA
- F2RL1 (F2R like trypsin receptor 1): involved in, IEA; ISS

GO term: mature conventional dendritic cell differentiation
The process in which antigen-activated dendritic cells acquire the specialized features of a mature conventional dendritic cell. Mature conventional dendritic cells upregulate the surface expression of MHC molecules, chemokine receptors and adhesion molecules, and increase the number of dendrites (cytoplasmic protrusions) in preparation for migration to lymphoid organs where they present antigen to T cells.
Identifier: GO:0097029
Parent terms: is a myeloid leukocyte differentiation; is a dendritic cell differentiation
